proton-transporting ATP synthase complex assembly
Mus musculus, Gene Ontology annotations

The aggregation, arrangement and bonding together of a proton-transporting ATP synthase (also known as F-type ATPase), a two-sector ATPase found in the inner membrane of mitochondria and chloroplasts, and in bacterial plasma membranes.

Identifier: GO:0043461
Synonyms: F-type ATPase complex assembly
Parent terms: is a proton-transporting two-sector ATPase complex assembly
Child terms with annotated genes: mitochondrial proton-transporting ATP synthase complex assembly (8)
Aspect: biological process
Evidence codes: IEA electronic annotation

Genes annotated directly (1):
- Atpaf2 (ATP synthase mitochondrial F1 complex assembly factor 2): involved in, IEA

Further genes annotated to more specific terms (7):
- Tmem242 (transmembrane protein 242)
- Tmem70 (transmembrane protein 70)
- Atpaf1 (ATP synthase mitochondrial F1 complex assembly factor 1)
- Oxa1l (oxidase assembly 1-like)
- Atp23 (ATP23 metallopeptidase and ATP synthase assembly factor homolog)
- Atp5f1d (ATP synthase F1 subunit delta)
- Fmc1 (formation of mitochondrial complex V assembly factor 1)
